GO term: CCAAT-binding factor complex
Species: Caenorhabditis elegans
Database: Gene Ontology annotations
Description: A heteromeric transcription factor complex that binds to the CCAAT-box upstream of promoters; functions as both an activator and a repressor, depending on its interacting cofactors. Typically trimeric consisting of NFYA, NFYB and NFYC subunits. In Saccharomyces, it activates the transcription of genes in response to growth in a nonfermentable carbon source and consists of four known subunits: HAP2, HAP3, HAP4 and HAP5.
Identifier: GO:0016602
Parent terms: is a RNA polymerase II transcription regulator complex
Aspect: cellular component
Evidence codes: IBA biological aspect of ancestor; IEA electronic annotation; IPI physical interaction

Genes annotated directly (4):
- nfya-1 (Nuclear transcription factor Y subunit nfya-1): part of, IPI PMID:17574230; IBA
- nfya-2 (Nuclear transcription factor Y subunit nfya-2): part of, IPI PMID:17574230; IBA
- nfyb-1 (Nuclear transcription factor Y subunit nfyb-1): part of, IPI PMID:17574230; IEA; IBA
- nfyc-1 (Nuclear transcription factor Y subunit nfyc-1): part of, IPI PMID:17574230; IBA
